# ulcerative colitis

Organism: Homo sapiens
Source: Harmonizome dataset GAD Gene-Disease Associations
Set type: disease
Association: gene-disease associations curated from genetic association studies
Measurement: genetic association by data aggregation from genome-wide association and other genetic association studies

A colitis that is predominantly confined to the mucosa located_in colon and includes characteristic ulcers, or open sores. (Human Disease Ontology, DOID_8577)

Genes (79):
- ABCB1 (ATP binding cassette subfamily B member 1)
- ARPC2 (actin related protein 2/3 complex subunit 2)
- BTNL2 (butyrophilin like 2)
- CADM2 (cell adhesion molecule 2)
- CARD9 (caspase recruitment domain family member 9)
- CCL11 (C-C motif chemokine ligand 11)
- CCL24 (C-C motif chemokine ligand 24)
- CCL26 (C-C motif chemokine ligand 26)
- CD14 (CD14 molecule)
- CDH1 (cadherin 1)
- CDKAL1 (CDKAL1 threonylcarbamoyladenosine tRNA methylthiotransferase)
- CEP72 (centrosomal protein 72)
- CIITA (class II major histocompatibility complex transactivator)
- CTLA4 (cytotoxic T-lymphocyte associated protein 4)
- DLD (dihydrolipoamide dehydrogenase)
- ECM1 (extracellular matrix protein 1)
- FCGR2A (Fc gamma receptor IIa)
- FCGR2C (Fc gamma receptor IIc (gene/pseudogene))
- GAS7 (growth arrest specific 7)
- GLP2R (glucagon like peptide 2 receptor)
- GSDMB (gasdermin B)
- GTF2E2 (general transcription factor IIE subunit 2)
- HLA-DQA1 (major histocompatibility complex, class II, DQ alpha 1)
- HLA-DQB1 (major histocompatibility complex, class II, DQ beta 1)
- HLA-DRA (major histocompatibility complex, class II, DR alpha)
- HLA-DRB1 (major histocompatibility complex, class II, DR beta 1)
- HLA-DRB5 (major histocompatibility complex, class II, DR beta 5)
- HLA-E (major histocompatibility complex, class I, E)
- HNF4A (hepatocyte nuclear factor 4 alpha)
- IFITM3 (interferon induced transmembrane protein 3)
- IFNG (interferon gamma)
- IL10 (interleukin 10)
- IL11 (interleukin 11)
- IL12B (interleukin 12B)
- IL17REL (interleukin 17 receptor E like)
- IL19 (interleukin 19)
- IL1R1 (interleukin 1 receptor type 1)
- IL1RN (interleukin 1 receptor antagonist)
- IL22 (interleukin 22)
- IL23R (interleukin 23 receptor)
- IL26 (interleukin 26)
- IL4 (interleukin 4)
- INSL4 (insulin like 4)
- INSL6 (insulin like 6)
- JAK2 (Janus kinase 2)
- KIF21B (kinesin family member 21B)
- KPNA7 (karyopherin subunit alpha 7)
- LAMB1 (laminin subunit beta 1)
- MICA (MHC class I polypeptide-related sequence A)
- MICB (MHC class I polypeptide-related sequence B)
- MIF (macrophage migration inhibitory factor)
- MMP1 (matrix metallopeptidase 1)
- MMP3 (matrix metallopeptidase 3)
- MST1 (macrophage stimulating 1)
- MUC3A (mucin 3A, cell surface associated)
- NFKBIL1 (NFKB inhibitor like 1)
- NKX2-3 (NK2 homeobox 3)
- NKX3-1 (NK3 homeobox 1)
- NOD2 (nucleotide binding oligomerization domain containing 2)
- NOS1 (nitric oxide synthase 1)
- ORMDL3 (ORMDL sphingolipid biosynthesis regulator 3)
- OTUD3 (OTU deubiquitinase 3)
- PLA2G2E (phospholipase A2 group IIE)
- PLA2G7 (phospholipase A2 group VII)
- PRRC2A (proline rich coiled-coil 2A)
- PTPN2 (protein tyrosine phosphatase non-receptor type 2)
- PUS10 (pseudouridine synthase 10)
- REL (REL proto-oncogene, NF-kB subunit)
- RNF186 (ring finger protein 186)
- S100Z (S100 calcium binding protein Z)
- SLC26A3 (solute carrier family 26 member 3)
- SMURF1 (SMAD specific E3 ubiquitin protein ligase 1)
- STAT3 (signal transducer and activator of transcription 3)
- TLR4 (toll like receptor 4)
- TNF (tumor necrosis factor)
- TP53 (tumor protein p53)
- TPMT (thiopurine S-methyltransferase)
- TPPP (tubulin polymerization promoting protein)
- USP12 (ubiquitin specific peptidase 12)
